ELAFIBRANOR
Homo sapiens, Probes & Drugs

Targets (4):
- NLRP3 (NLR family pyrin domain containing 3): cellular pActivity 4.4
- PPARA (peroxisome proliferator activated receptor alpha): agonist; biochemical pActivity 8.22; cellular pActivity 6.28; drug target
- PPARD (peroxisome proliferator activated receptor delta): agonist; biochemical pActivity 6.94; cellular pActivity 6.37
- PPARG (peroxisome proliferator activated receptor gamma): agonist; biochemical pActivity 7.33; cellular pActivity 5.68
